Disease: primary pigmented nodular adrenocortical disease 1
Species: Danio rerio
Database: Alliance of Genome Resources disease annotations
Description: A primary pigmented nodular adrenocortical disease that has material basis in heterozygous mutation in the PRKAR1A gene on chromosome 17q24.2.
Identifier: DOID:0070546
Synonyms: adrenal Cushing syndrome, due to PPNAD1; Adrenocortical Nodular Dysplasia, Primary; Pigmented Micronodular Adrenocortical Disease, Primary, 1; PPNAD1
Parent terms: is a autosomal dominant disease; is a primary pigmented nodular adrenocortical disease
Evidence codes: IEA electronic annotation

Associated genes (2):
- prkar1aa (protein kinase, cAMP-dependent, regulatory, type I, alpha (tissue specific extinguisher 1) a): implicated via orthology, IEA based on PRKAR1A (Hsa)
- prkar1ab (protein kinase, cAMP-dependent, regulatory, type I, alpha (tissue specific extinguisher 1) b): implicated via orthology, IEA based on PRKAR1A (Hsa)
